Organism: Homo sapiens
Source: Gene Ontology annotations
Aspect: molecular function
Evidence codes: IBA biological aspect of ancestor; IDA direct assay; NAS non-traceable author statement

Genes annotated directly (2):
- IL6R: contributes to, IDA PMID:2261637 | enables, IDA (occurs in plasma membrane) PMID:12829785; IDA (part of interleukin-6-mediated signaling pathway) PMID:12829785
- IL6ST (interleukin 6 cytokine family signal transducer): contributes to, IDA PMID:12643274; IDA PMID:2261637; IBA

Complexes and other annotated entities (4):
- Interleukin-6-mIL6R-mIL6ST receptor-ligand classical signalling complex: enables, IDA PMID:30185178
- Membrane bound interleukin-6 mIL6R receptor-ligand cluster-signalling complex: enables, IDA PMID:30185178
- Interleukin-6 sIL6R-mIL6ST receptor-ligand trans-signalling complex: enables, IDA PMID:30185178
- Interleukin-6 sIL6R-sIL6ST buffering receptor-ligand complex: enables, NAS PMID:37069261

GO term: interleukin-6 receptor activity
Combining with interleukin-6 and transmitting the signal from one side of the membrane to the other to initiate a change in cell activity.
Identifier: GO:0004915
Synonyms: IL-6 receptor activity; IL-6R
Parent terms: is a cytokine receptor activity
